Structure: T2 nucleus pulposus
Species: Mus musculus
Database: Alliance of Genome Resources curated wild-type expression
Identifier: EMAPA:19494
Parent terms: is a nucleus pulposus; part of T2 intervertebral disc
Aspect: anatomical structure

Genes expressed here (2):
- Cdh2 (cadherin 2): (TS23, RNA in situ) PMID:21267068
- Eif2b1 (eukaryotic translation initiation factor 2B, subunit alpha): (TS23, RNA in situ) PMID:21267068
